purine nucleotide biosynthetic process
Xenopus tropicalis, Gene Ontology annotations

The chemical reactions and pathways resulting in the formation of a purine nucleotide, a compound consisting of nucleoside (a purine base linked to a deoxyribose or ribose sugar) esterified with a phosphate group at either the 3' or 5'-hydroxyl group of the sugar.

Identifier: GO:0006164
Synonyms: purine nucleotide anabolism; purine nucleotide biosynthesis; purine nucleotide formation; purine nucleotide synthesis
Parent terms: is a purine nucleotide metabolic process; is a nucleotide biosynthetic process; is a purine-containing compound biosynthetic process
Child terms with annotated genes: NADP+ biosynthetic process (2); purine ribonucleotide biosynthetic process (79); NAD+ biosynthetic process (13); purine nucleotide salvage (10)
Aspect: biological process
Evidence codes: IBA biological aspect of ancestor; IEA electronic annotation; ISS sequence or structural similarity

Genes annotated directly (1):
- prps2 (phosphoribosyl pyrophosphate synthetase 2): acts upstream of or within, ISS | involved in, IBA

Genes annotated directly: acts upstream of or within, IEA (8):
impdh1, impdh2, adss1, mthfd1, paics, atic, gmps, adss2

Genes annotated directly: involved in, IBA (7):
- gart (phosphoribosylglycinamide formyltransferase, phosphoribosylglycinamide synthetase, phosphoribosylaminoimidazole synthetase)
- LOC100485140 (trifunctional purine biosynthetic protein adenosine-3)
- pfas (phosphoribosylformylglycinamidine synthase)
- ppat (phosphoribosyl pyrophosphate amidotransferase)
- prps1 (phosphoribosyl pyrophosphate synthetase 1)
- prpsap1 (phosphoribosyl pyrophosphate synthetase-associated protein 1)
- prpsap2 (phosphoribosyl pyrophosphate synthetase-associated protein 2)

Further genes annotated to more specific terms (83):
adcy1, adcy4, adcy5, adcy6, adcy7, adcy8, adcy9, adk, adsl, afmid, ak1, ak2, ak3, ak4, ampd1, ampd2, ampd3, aprt, aprtl, aspdh, atp5f1a, atp5f1b, atp5f1c, atp5f1d, atp5f1e,
atp5mc2, atp5mc3, atp5me, atp5mf, atp5mg, atp5pb, atp5pd, atp5pf, atp5po, ATP6, dnajc27, gucy1a1, gucy1a2, gucy1b1, gucy1b2, gucy2c, gucy2d, gucy2dl, gucy2f, gucy2g, haao, hprt1, ido2, kmo, kynu,
LOC100145149, LOC100489435, LOC100496629, LOC101732477, LOC101732945, LOC116408752, mt-atp6, mt-atp8, mtnap1, nadk, nadk2, nadsyn1, nampt, naprt, nme2, nme3, nme4, nme5, nme6, nme7, nme9, nmnat1, nmnat2, nppb, nppc,
npr1, npr2, nudt2, paics.2, papss1, papss2, pnp, qprt
